Activated effector cell, Blood
Homo sapiens, CellMarker 2.0

Papers: T cell characteristics associated with toxicity to immune checkpoint blockade in patients with melanoma. Nature medicine 2022 (PMID 35027754)
Tissue: Blood
Condition: normal

Marker genes (5):
- HLA-DRA (major histocompatibility complex, class II, DR alpha): experiment (PMID 35027754)
- IL32 (interleukin 32): experiment (PMID 35027754)
- TNFRSF4 (TNF receptor superfamily member 4): experiment (PMID 35027754)
- CCL5 (C-C motif chemokine ligand 5): experiment (PMID 35027754)
- MKI67 (marker of proliferation Ki-67): experiment (PMID 35027754)
